GO term: anterior/posterior axis specification
Species: Xenopus laevis
Database: Gene Ontology annotations
Description: The establishment, maintenance and elaboration of the anterior/posterior axis. The anterior-posterior axis is defined by a line that runs from the head or mouth of an organism to the tail or opposite end of the organism.
Identifier: GO:0009948
Parent terms: is a axis specification; part of anterior/posterior pattern specification
Child terms with annotated genes: oocyte anterior/posterior axis specification (3); anterior/posterior axis specification, embryo (5); somite rostral/caudal axis specification (1); primitive streak formation (1)
Aspect: biological process
Evidence codes: IGI genetic interaction; IMP mutant phenotype; ISS sequence or structural similarity

Genes annotated directly (16):
- dvl2.L (dishevelled segment polarity protein 2 L homeolog): acts upstream of or within, IMP PMID:9076682
- wnt8a.L (Wnt family member 8A L homeolog): acts upstream of or within, IMP PMID:19623617 | acts upstream of or within positive effect, IMP PMID:35372345
- dvl1.L (dishevelled segment polarity protein 1 L homeolog): acts upstream of or within, IMP PMID:16026968
- smad6.L (SMAD family member 6 L homeolog): acts upstream of or within positive effect, IMP PMID:35372345
- lhx1.L (LIM homeobox 1 L homeolog): acts upstream of or within, ISS
- ccdc88c.L (coiled-coil domain containing 88C L homeolog): acts upstream of or within, IMP PMID:16026968
- dhrs3.L (dehydrogenase/reductase (SDR family) member 3 L homeolog): acts upstream of or within, IMP PMID:24045938
- foxa4.L (forkhead box A4 L homeolog): acts upstream of or within, IMP PMID:1483397
- prickle1.L (prickle planar cell polarity protein 1 L homeolog): acts upstream of or within, ISS
- ctnnb1.L (catenin beta 1 L homeolog): acts upstream of or within, IMP PMID:16026968; IGI with tert.L PMID:19571879
- pou5f3.3.L (POU class 5 homeobox 3, gene 3 L homeolog): acts upstream of or within, IMP PMID:16860542
- prickle1.S (prickle planar cell polarity protein 1 S homeolog): acts upstream of or within, IMP PMID:16554046
- cer1.S (cerberus 1, DAN family BMP antagonist S homeolog): acts upstream of or within, IGI with gdf10.L PMID:12885561; IMP PMID:12952900; IMP PMID:8757128
- tert.L (telomerase reverse transcriptase L homeolog): acts upstream of or within, IGI with ctnnb1.L PMID:19571879
- aldh1a2.L (aldehyde dehydrogenase 1 family member A2 L homeolog): acts upstream of or within positive effect, IMP PMID:35372345
- pou5f3.2.L (POU class 5 homeobox 3, gene 2 L homeolog): acts upstream of or within, IMP PMID:16860542

Further genes annotated to more specific terms (6):
edil3.L grem1.L pgat.L pld6.S ror2.L tdrd5.L
